EPM2AIP1
Homo sapiens, Harmonizome dataset Pathway Commons Protein-Protein Interactions

EPM2A (laforin) interacting protein 1. The EPM2A gene, which encodes laforin, is mutated in an autosomal recessive form of adolescent progressive myoclonus epilepsy. The protein encoded by this gene binds to laforin, but its function is not known. This gene is intronless. [provided by RefSeq, Oct 2008] (NCBI Entrez Gene Database, 9852)

Link: http://www.ncbi.nlm.nih.gov/gene/9852
Set type: interacting protein
Association: protein-protein associations from low-throughput or high-throughput protein-protein interaction data
Measurement: association by data aggregation

Genes (28):
- UBC (ubiquitin C)
- DYNLL2 (dynein light chain LC8-type 2)
- DBR1 (debranching RNA lariats 1)
- SNX22 (sorting nexin 22)
- ACACA (acetyl-CoA carboxylase alpha)
- MZT2B (mitotic spindle organizing protein 2B)
- SEC13 (SEC13 homolog, nuclear pore and COPII component)
- SEC16A (SEC16 homolog A, endoplasmic reticulum export factor)
- EPM2A (EPM2A glucan phosphatase, laforin)
- HNF4A (hepatocyte nuclear factor 4 alpha)
- SACK1D (scaffolding CK1 anchoring protein D)
- SACK1B (scaffolding CK1 anchoring protein B)
- CSNK1E (casein kinase 1 epsilon)
- UNC45A (unc-45 myosin chaperone A)
- HMMR (hyaluronan mediated motility receptor)
- MZT2A (mitotic spindle organizing protein 2A)
- RASAL2 (RAS protein activator like 2)
- SNX24 (sorting nexin 24)
- BACH1 (BTB domain and CNC homolog 1)
- CSNK1A1 (casein kinase 1 alpha 1)
- DYNLL1 (dynein light chain LC8-type 1)
- EMP2 (epithelial membrane protein 2)
- SACK1G (scaffolding CK1 anchoring protein G)
- CSNK1D (casein kinase 1 delta)
- ZNF618 (zinc finger protein 618)
- SACK1H (scaffolding CK1 anchoring protein H)
- SEC23B (SEC23 homolog B, COPII component)
- USP34 (ubiquitin specific peptidase 34)
